# abolished

Organism: Homo sapiens
Source: Harmonizome dataset GeneRIF Biological Term Annotations
Set type: biological term
Association: gene-biological term associations from literature-supported statements describing functions of genes
Measurement: association by literature curation

Genes (240):
ABCB1, ABCG2, ABI2, ACHE, ADRA2B, AGTR1, AIRE, AKT1, ANG, ANO7, ANXA1, APOA1, APOBEC3C, APP, ARF6, ARHGEF12, ASMT, ATR, AXL, AZGP1, BACE1, BAG1, BAX, BCL2, BIRC5,
BNIP3, BRCA1, BRF1, BTRC, CAMKK2, CASR, CCN2, CCND1, CCR7, CD14, CD44, CDKN1A, CDKN2A, CEBPB, CHEK1, COBL, COL8A2, COL9A1, CPD, CRP, CSF2, CSF2RA, CSF2RB, CTSD, CUL4A,
CXCL14, CXCL8, CYP17A1, CYP1B1, CYP2D6, CYP3A5, DAXX, DCAF1, DCK, DDB1, DPP3, DYNLL1, EPO, ESD, ESR1, ESR2, F10, F11, F3, F7, FANCD2, FASN, FCGR3A, FGF2, FKBP1B,
FOXP3, FZD6, GABRA5, GABRB3, GCG, GHRL, GLUD1, GNRHR, H3-4, HEY1, HGF, HIF1A, HJURP, HTR1A, HUS1, ICAM1, IDO1, IFI35, IFNA2, IFNL1, IFNL2, IL10, IL15, IL19, IL2,
IL4, IL6, ITGAM, ITGB1, ITGB2, JUN, KCNE2, KLRK1, KMT2A, KRAS, KRT15, LAT2, LCK, LHCGR, LIFR, LIPA, LNPEP, LPAR5, LRBA, LY96, MAP3K1, MATN3, MDM2, MEF2D, MIF4GD,
MIR143, MIR27A, MIR329-1, MIR410, MLH1, MME, MMP1, MMP14, MMP9, MSRB3, MTOR, MX1, MYD88, NBN, NEU3, NF2, NFATC1, NFATC4, NFKB1, NLRP3, NOD2, NOS3, NOX1, NR2C2, NR4A1,
NR5A1, OAS1, OCLN, OR2J3, P2RY1, PAH, PARK7, PAX6, PCNA, PHLDA1, PIK3CB, PIK3CG, PKIB, PPARA, PPARG, PPARGC1A, PRKACA, PRL, PRLR, PTEN, PTGS2, PTPN1, PTPN13, PTPN6, RAC1,
RAD1, RASD1, RB1, RBX1, RCC2, RFX1, RGS2, RHOA, RMRP, ROCK1, RPS6KB1, RUNX2, RYR2, SCN5A, SERPINC1, SERPINH1, SGMS1, SGMS2, SH2D1A, SIRT1, SLC17A5, SLC26A3, SLC26A4, SLC6A9, SLURP1,
SMAD4, SMN1, SOCS1, SOX6, SP1, SP3, SPHK1, STAT3, STC1, STS, SULF2, SULT1E1, TFAM, TGFB1, THAP1, TICAM2, TIMP3, TLR2, TLR5, TLR9, TNF, TOR1A, TP53, TP63, TRAF6,
TRIM11, TRIM22, TRIM28, TRIM71, TRPC3, TRPM2, TRPV2, TUBB3, VANGL1, VEGFA, VWF, WRN, XPA, YWHAZ, ZBTB7A
